Relations of Homo sapiens CCDC40 in curated interaction databases, through Pathway Commons

CCDC40 interacts with ANKRD26 (IntAct/BioGRID) [PMID 28514442, 33961781]; APP (BioGRID) [PMID 21832049]; BRK1 (BioGRID) [PMID 33961781]; CAP2 (BioGRID) [PMID 33961781]; CENPH (IntAct/BioGRID) [PMID 27173435, 28514442, 33961781]; CIT (BioGRID) [PMID 31586073]; COG4 (IntAct/BioGRID) [PMID 28514442, 33961781]; CYTH1 (IntAct/BioGRID) [PMID 28514442, 33961781]; CYTH2 (IntAct/BioGRID) [PMID 28514442, 33961781]; CYTH4 (IntAct) [PMID 32296183]; DCAF7 (IntAct/BioGRID) [PMID 27173435]; DISC1 (IntAct) [PMID 31413325]; FAM83D (IntAct/BioGRID) [PMID 28514442, 33961781]; GTF2H2 (BioGRID) [PMID 27173435]; GTF2H2C (IntAct/BioGRID) [PMID 27173435]; GTF2H2C_2 (IntAct/BioGRID) [PMID 27173435]; HMMR (IntAct/BioGRID) [PMID 28514442, 33961781]; HNRNPC (IntAct/BioGRID) [PMID 30021884]; IFT122 (IntAct/BioGRID) [PMID 27173435]; IFT43 (IntAct/BioGRID) [PMID 27173435]; IKZF1 (BioGRID) [PMID 33961781]; KIAA0319L (IntAct/BioGRID) [PMID 28514442, 33961781]; KRT38 (BioGRID) [PMID 33961781]; PACRG (IntAct/BioGRID) [PMID 27173435]; PCM1 (IntAct/BioGRID) [PMID 28514442, 33961781].
CCDC40 interacts with POTEI (IntAct/BioGRID) [PMID 28514442, 33961781]; PSMC3 (IntAct/BioGRID) [PMID 28514442, 33961781]; PSMD9 (IntAct/BioGRID) [PMID 28514442]; RET (BioGRID) [PMID 28514442, 33961781]; STIM1 (IntAct/BioGRID) [PMID 28514442, 33961781]; TMTC4 (IntAct/BioGRID) [PMID 28514442, 33961781]; TNIP2 (IntAct/BioGRID) [PMID 28514442, 33961781]; TRAF5 (IntAct/BioGRID) [PMID 28514442, 33961781]; TTC21B (IntAct/BioGRID) [PMID 27173435]; UNC13B (IntAct/BioGRID) [PMID 28514442, 33961781]; VAPA (IntAct/BioGRID) [PMID 27173435]; VAPB (IntAct/BioGRID) [PMID 27173435]; VPS53 (IntAct/BioGRID) [PMID 28514442, 33961781].